Gene set: MP_ABNORMAL_HYPERSENSITIVITY_REACTION
Species: Mus musculus
Database: MSigDB 2026.2.Mm, Mammalian Phenotype Ontology
Description: immune response that results in tissue injury
Exact source: MP:0002148

Members (171):
Adora2b, Ahr, Alox5, Alox5ap, Anxa5, Apoe, B4galt1, C1qtnf6, C3ar1, Ccl17, Ccl2, Ccl3, Ccl5, Ccr1, Ccr2, Ccr5, Ccr6, Ccr7, Ccrl2, Cd207, Cd276, Cd28, Cd300lf, Cd40, Cd44,
Cd74, Cd81, Cd83, Cebpb, Cfh, Cish, Clec4d, Clec4e, Cpa3, Cst7, Cxcl10, Cysltr1, Cysltr2, Cyth2, Dusp1, Dusp10, Ecm1, Eef1a2, Eif2ak2, Enpp3, Ephb6, Exph5, F11r, F2rl1, Fas,
Fbn1, Fcer1a, Fcer1g, Fcer2a, Fcgr1, Fcgr2b, Fcgr3, Flg, Foxp3, Fut7, Fyn, Gab2, Gadd45g, Gna11, Gpa33, Gpr34, H2-DMa, Hpgds, Icam1, Ido1, Ido2, Ifng, Ifngr2, Ighg1, Ighm,
Ikzf3, Il10, Il12a, Il12b, Il13, Il15, Il17a, Il1b, Il1r1, Il20, Il20rb, Il21r, Il25, Il27, Il3, Il34, Il4ra, Itgb2, Kit, Laptm5, Lbp, Lgals2, Lilrb4a, Lpar2, Lta4h,
Ltb4r1, Ltb4r2, Ltc4s, Mcemp1, Mfsd2b, Milr1, Mir21a, Mme, Mmp19, Mmp3, Mmp9, Ms4a2, Mst1r, Naaa, Nectin4, Nlrp12, Nlrp3, Npy1r, Orai1, Ormdl3, Pgf, Pip5k1b, Pla2g2d, Pla2g3, Pla2g4a,
Plpp6, Ppara, Ppia, Ptafr, Ptgdr, Ptgdr2, Ptgds, Ptger1, Ptger3, Ptger4, Ptges, Ptges2, Ptprc, Pycard, Rab44, Rag2, Relb, Rgs13, Rgs3, Rhoh, Sbsn, Sele, Sell, Selp, Sema4a,
Serpinb3a, Spp1, Sstr4, Stard7, Stim1, Stxbp2, Suv39h1, Tax1bp1, Tbxa2r, Ticam1, Tnf, Tnfrsf1a, Tnfrsf4, Tnfsf4, Trip10, Trpm4, Trpm7, Tsc22d3, Tyrobp, Vamp8, Vipr2
